TEAD4 (part 1 of 4)
Homo sapiens, Harmonizome dataset ENCODE Transcription Factor Targets

TEA domain family member 4. This gene product is a member of the transcriptional enhancer factor (TEF) family of transcription factors, which contain the TEA/ATTS DNA-binding domain. It is preferentially expressed in the skeletal muscle, and binds to the M-CAT regulatory element found in promoters of muscle-specific genes to direct their gene expression. Alternatively spliced transcripts encoding distinct isoforms, some of which are translated through the use of a non-AUG (UUG) initiation codon, have been described for this gene. [provided by RefSeq, Jul 2008] (NCBI Entrez Gene Database, 7004)

Link: http://www.ncbi.nlm.nih.gov/gene/7004
Set type: transcription factor
Association: target gene-transcription factor associations by binding of transcription factor near transcription start site of gene
Measurement: transcription factor DNA-binding by ChIP-seq

Genes (10905):
A1CF, A2M, A4GALT, AAA1, AAAS, AAGAB, AAK1, AAMDC, AAMP, AANAT, AAR2, AARD, AARS1, AARS2, AARSD1, AASDH, AASDHPPT, AASS, AATF, ABAT, ABCA1, ABCA11P, ABCA15P, ABCA17P, ABCA2,
ABCA3, ABCA5, ABCA7, ABCB10, ABCB4, ABCB6, ABCB7, ABCB8, ABCB9, ABCC1, ABCC10, ABCC11, ABCC13, ABCC2, ABCC3, ABCC4, ABCC5, ABCC6, ABCC6P1, ABCC6P2, ABCC8, ABCD1, ABCD3, ABCD4, ABCE1,
ABCF2, ABCF3, ABCG1, ABCG5, ABCG8, ABHD10, ABHD11, ABHD12, ABHD13, ABHD14A, ABHD14A-ACY1, ABHD14B, ABHD15, ABHD17B, ABHD18, ABHD2, ABHD3, ABHD4, ABHD5, ABHD6, ABI1, ABI2, ABITRAM, ABL1, ABL2,
ABLIM1, ABLIM2, ABLIM3, ABRAXAS1, ABRAXAS2, ABT1, ABTB2, ABTB3, ACAA1, ACAA2, ACACA, ACAD10, ACAD11, ACAD8, ACAD9, ACADM, ACADVL, ACAN, ACAP1, ACAP2, ACAP3, ACAT1, ACAT2, ACBD3, ACBD4,
ACBD5, ACBD6, ACCS, ACD, ACE, ACE2, ACER2, ACER3, ACHE, ACIN1, ACKR1, ACKR2, ACLY, ACO2, ACOT1, ACOT11, ACOT13, ACOT2, ACOT4, ACOT7, ACOT8, ACOT9, ACOX1, ACOX2, ACOX3,
ACOXL, ACP1, ACP2, ACP5, ACP7, ACSF2, ACSF3, ACSL1, ACSL3, ACSL4, ACSL5, ACSL6, ACSM1, ACSM3, ACSM4, ACSS2, ACSS3, ACTA1, ACTA2, ACTB, ACTBL2, ACTG1, ACTL10, ACTL6A, ACTL6B,
ACTMAP, ACTN1, ACTN3, ACTN4, ACTR10, ACTR1A, ACTR1B, ACTR2, ACTR3, ACTR3B, ACTR3C, ACTR5, ACTR6, ACTRT3, ACVR1, ACVR1B, ACVR1C, ACVR2A, ACVR2B, ACVRL1, ACY1, ACY3, ACYP1, ACYP2, ADA,
ADAM10, ADAM12, ADAM15, ADAM17, ADAM19, ADAM22, ADAM33, ADAM3A, ADAM8, ADAM9, ADAMTS1, ADAMTS10, ADAMTS12, ADAMTS14, ADAMTS15, ADAMTS18, ADAMTS20, ADAMTS3, ADAMTS5, ADAMTS6, ADAMTS9, ADAMTS9-AS2, ADAMTSL1, ADAMTSL2, ADAMTSL4,
ADAMTSL5, ADAP2, ADAR, ADARB1, ADAT1, ADAT2, ADAT3, ADCK1, ADCK2, ADCK5, ADCY10, ADCY4, ADCY5, ADCY6, ADCY8, ADCYAP1, ADD1, ADD2, ADGRA2, ADGRA3, ADGRB3, ADGRD1, ADGRE2, ADGRE3, ADGRE5,
ADGRF1, ADGRF3, ADGRF4, ADGRG1, ADGRG3, ADGRG5, ADGRG6, ADGRG7, ADGRL1, ADGRL2, ADGRV1, ADH1B, ADH4, ADH5, ADH6, ADHFE1, ADI1, ADIPOR1, ADIPOR2, ADIRF, ADISSP, ADK, ADM, ADNP, ADO,
ADORA1, ADORA2B, ADORA3, ADPGK, ADPRH, ADPRM, ADPRS, ADRA2A, ADRA2C, ADRB2, ADRM1, ADSL, ADSS1, ADSS2, ADTRP, AEBP2, AEN, AFAP1, AFAP1L1, AFAP1L2, AFDN, AFDN-DT, AFF1, AFF4, AFG1L,
AFG3L1P, AFG3L2, AFM, AFMID, AFP, AFTPH, AGA, AGAP1, AGAP11, AGAP3, AGAP4, AGBL3, AGBL5, AGER, AGFG1, AGFG2, AGGF1, AGK, AGL, AGMAT, AGO1, AGO2, AGO3, AGO4, AGPAT1,
AGPAT2, AGPAT3, AGPAT4, AGPAT4-IT1, AGPAT5, AGPS, AGR3, AGRN, AGT, AGTPBP1, AGTR1, AGTRAP, AGXT, AHCTF1, AHCY, AHCYL1, AHCYL2, AHDC1, AHI1, AHI1-DT, AHNAK, AHNAK2, AHR, AHSA1, AHSA2P,
AHSG, AHSP, AICDA, AIDA, AIF1L, AIFM1, AIFM2, AIG1, AIM2, AIMP1, AIMP2, AIP, AIRIM, AJM1, AJUBA, AK1, AK2, AK3, AK4, AK5, AK7, AKAIN1, AKAP1, AKAP10, AKAP11,
AKAP12, AKAP19, AKAP5, AKAP7, AKAP8, AKAP8L, AKAP9, AKIRIN1, AKIRIN2, AKR1A1, AKR1B1, AKR1B10, AKR1C1, AKR1E2, AKR7A2, AKT1S1, AKT2, AKTIP, ALAD, ALAS1, ALB, ALCAM, ALDH16A1, ALDH1A2, ALDH1B1,
ALDH1L1, ALDH1L2, ALDH2, ALDH3A1, ALDH3A2, ALDH3B1, ALDH4A1, ALDH5A1, ALDH6A1, ALDH7A1, ALDH9A1, ALDOA, ALDOC, ALG1, ALG10, ALG10B, ALG12, ALG13, ALG14, ALG2, ALG3, ALG5, ALG6, ALG8, ALK,
ALKAL1, ALKBH1, ALKBH2, ALKBH3, ALKBH4, ALKBH5, ALKBH6, ALKBH7, ALKBH8, ALLC, ALMS1, ALOX12, ALOX15B, ALOX5, ALOXE3, ALPK1, ALPK3, ALPL, ALS2, ALS2CL, ALX1, ALX4, ALYREF, AMACR, AMBP,
AMD1, AMDHD1, AMDHD2, AMER3, AMFR, AMHR2, AMIGO1, AMIGO2, AMIGO3, AMMECR1L, AMN1, AMOTL1, AMOTL2, AMPD2, AMT, AMY2B, AMZ2, AMZ2P1, ANAPC1, ANAPC10, ANAPC11, ANAPC13, ANAPC15, ANAPC16, ANAPC2,
ANAPC4, ANAPC5, ANAPC7, ANG, ANGEL1, ANGEL2, ANGPT1, ANGPTL1, ANGPTL2, ANGPTL4, ANGPTL8, ANK1, ANK2, ANKAR, ANKEF1, ANKHD1, ANKHD1-EIF4EBP3, ANKIB1, ANKK1, ANKLE1, ANKLE2, ANKMY2, ANKRA2, ANKRD1, ANKRD10,
ANKRD11, ANKRD12, ANKRD13A, ANKRD13B, ANKRD13C, ANKRD13C-DT, ANKRD13D, ANKRD16, ANKRD17, ANKRD18A, ANKRD18B, ANKRD18DP, ANKRD19P, ANKRD2, ANKRD20A2P, ANKRD20A3P, ANKRD20A4P, ANKRD20A5P, ANKRD22, ANKRD24, ANKRD26, ANKRD27, ANKRD28, ANKRD30BL, ANKRD31,
ANKRD33, ANKRD34A, ANKRD34C, ANKRD35, ANKRD36, ANKRD36B, ANKRD36BP2, ANKRD37, ANKRD39, ANKRD40, ANKRD40CL, ANKRD42, ANKRD45, ANKRD46, ANKRD49, ANKRD50, ANKRD52, ANKRD65, ANKRD9, ANKS1A, ANKS1B, ANKS3, ANKS4B, ANKS6, ANKUB1,
ANKZF1, ANLN, ANO1, ANO10, ANO3, ANO6, ANO8, ANP32A, ANP32B, ANP32E, ANPEP, ANTKMT, ANTXR2, ANXA1, ANXA11, ANXA2, ANXA2P2, ANXA2R, ANXA3, ANXA4, ANXA5, ANXA6, ANXA7, ANXA9, AOC4P,
AOPEP, AOX1, AP1AR, AP1B1, AP1G1, AP1G2, AP1M1, AP1M2, AP1S1, AP1S2, AP1S3, AP2A1, AP2A2, AP2B1, AP2M1, AP2S1, AP3B1, AP3B2, AP3D1, AP3M1, AP3M2, AP3S1, AP3S2, AP4B1, AP4E1,
AP4M1, AP4S1, AP5M1, AP5S1, AP5Z1, APAF1, APBA1, APBA3, APBB2, APBB3, APC, APEH, APEX1, APEX2, APH1A, API5, APIP, APLF, APLNR, APLP1, APLP2, APMAP, APOA1, APOA2, APOA5,
APOB, APOBEC3B, APOBEC3C, APOBR, APOC1, APOC1P1, APOC3, APOC4, APOC4-APOC2, APOD, APOE, APOF, APOH, APOL1, APOL2, APOLD1, APOM, APOO, APOOL, APP, APPBP2, APPL1, APPL2, APRT, APTX,
AQP10, AQP3, AQP5, AQP6, AQP7P1, AQP8, AQR, ARAF, ARAP2, ARAP3, ARB2A, ARCN1, AREL1, ARF1, ARF3, ARF4, ARF5, ARF6, ARFGAP1, ARFGAP2, ARFGAP3, ARFGEF1, ARFGEF2, ARFGEF3, ARFIP1,
ARFIP2, ARFRP1, ARG1, ARG2, ARGFXP2, ARHGAP1, ARHGAP10, ARHGAP11B, ARHGAP12, ARHGAP18, ARHGAP19, ARHGAP19-SLIT1, ARHGAP21, ARHGAP22, ARHGAP23, ARHGAP24, ARHGAP25, ARHGAP26, ARHGAP27, ARHGAP29, ARHGAP31, ARHGAP32, ARHGAP33, ARHGAP36, ARHGAP4,
ARHGAP40, ARHGAP44, ARHGAP45, ARHGAP5, ARHGAP5-AS1, ARHGAP9, ARHGDIA, ARHGDIB, ARHGDIG, ARHGEF1, ARHGEF10, ARHGEF11, ARHGEF12, ARHGEF15, ARHGEF16, ARHGEF17, ARHGEF19, ARHGEF2, ARHGEF25, ARHGEF28, ARHGEF3, ARHGEF37, ARHGEF39, ARHGEF40, ARHGEF6,
ARID1A, ARID1B, ARID2, ARID3A, ARID3B, ARID4A, ARID4B, ARID5A, ARID5B, ARIH1, ARIH2, ARIH2OS, ARK2C, ARK2N, ARL1, ARL10, ARL14, ARL14EP, ARL15, ARL16, ARL17A, ARL2, ARL2-SNX15, ARL2BP, ARL3,
ARL4A, ARL4D, ARL5A, ARL5B, ARL5C, ARL6IP1, ARL6IP4, ARL6IP5, ARL6IP6, ARL8A, ARL8B, ARMC1, ARMC10, ARMC12, ARMC5, ARMC6, ARMC7, ARMC8, ARMCX5, ARMCX5-GPRASP2, ARMCX6, ARMH3, ARMH4, ARNT, ARPC1A,
ARPC1B, ARPC2, ARPC3, ARPC4, ARPC4-TTLL3, ARPC5, ARPC5L, ARPIN, ARPIN-AP3S2, ARPP19, ARRB1, ARRB2, ARRDC1, ARRDC1-AS1, ARRDC2, ARRDC3, ARRDC4, ARSA, ARSB, ARSD, ARSF, ARSG, ARSI, ARSJ, ARSK,
ART4, ART5, ARTN, ARV1, ARVCF, ASAH1, ASAH2, ASAH2B, ASAP1, ASAP2, ASAP3, ASB1, ASB15, ASB16-AS1, ASB3, ASB5, ASB6, ASB7, ASB8, ASB9, ASB9P1, ASCC1, ASCC3, ASCL2, ASCL4,
ASF1A, ASF1B, ASGR1, ASGR2, ASH1L, ASH2L, ASIC1, ASIC2, ASIC4, ASL, ASNS, ASNSD1, ASPH, ASPHD1, ASPM, ASPNAT, ASPSCR1, ASS1, ASTE1, ASTL, ASTN2, ASXL1, ASXL2, ASXL3, ATAD1,
ATAD2, ATAD2B, ATAD3A, ATAD3B, ATAD5, ATE1, ATF1, ATF2, ATF3, ATF4, ATF5, ATF6, ATF6B, ATF7, ATF7IP, ATF7IP2, ATG10, ATG101, ATG12, ATG13, ATG14, ATG16L1, ATG16L2, ATG2A, ATG2B,
ATG3, ATG4A, ATG4B, ATG4C, ATG4D, ATG5, ATG7, ATG9A, ATG9B, ATIC, ATL1, ATL2, ATL3, ATM, ATMIN, ATN1, ATOH1, ATOH7, ATOSB, ATOX1, ATP10D, ATP11A, ATP11B, ATP13A1, ATP13A2,
ATP1A1, ATP1A1-AS1, ATP1B1, ATP1B2, ATP1B3, ATP2A1, ATP2A2, ATP2A3, ATP2B2, ATP2B4, ATP2C1, ATP2C2, ATP5F1B, ATP5F1C, ATP5F1D, ATP5F1E, ATP5IF1, ATP5MC1, ATP5MC2, ATP5MC3, ATP5ME, ATP5MF, ATP5MF-PTCD1, ATP5MG, ATP5MGL,
ATP5MJ, ATP5PB, ATP5PD, ATP5PF, ATP5PO, ATP6AP1, ATP6AP1L, ATP6V0A1, ATP6V0A2, ATP6V0B, ATP6V0C, ATP6V0CP3, ATP6V0D1, ATP6V0E1, ATP6V0E2, ATP6V1A, ATP6V1B1, ATP6V1B2, ATP6V1C1, ATP6V1D, ATP6V1E1, ATP6V1F, ATP6V1G1, ATP6V1G2, ATP6V1H,
ATP7A, ATP8A2, ATP8B1, ATP8B2, ATP8B3, ATP8B4, ATP9B, ATPAF1, ATPSCKMT, ATR, ATRAID, ATRIP, ATRN, ATXN1, ATXN2, ATXN2L, ATXN3, ATXN7, ATXN7L1, ATXN7L2, ATXN7L3, ATXN7L3B, AUH, AUNIP, AUP1,
AURKA, AURKAIP1, AURKB, AVEN, AVIL, AVL9, AVPI1, AVPR1A, AVPR1B, AVPR2, AXDND1, AXIN1, AXIN2, AXL, AZGP1P1, AZI2, AZIN1, B2M, B3GALNT1, B3GALNT2, B3GALT1, B3GALT4, B3GALT5-AS1, B3GALT6, B3GAT2,
B3GAT3, B3GLCT, B3GNT1, B3GNT2, B3GNT3, B3GNT4, B3GNT5, B3GNT8, B3GNT9, B4GALNT1, B4GALT1, B4GALT2, B4GALT3, B4GALT4, B4GALT5, B4GALT7, B9D1, B9D2, BABAM1, BABAM2, BACC1, BACE1, BACH1, BACH2, BAD,
BAG2, BAG4, BAG5, BAGE, BAGE2, BAGE3, BAGE4, BAGE5, BAHCC1, BAHD1, BAIAP2, BAIAP2L1, BAIAP2L2, BAIAP3, BAK1, BAMBI, BANF1, BANK1, BANP, BAP1, BARHL1, BARHL2, BASP1, BASP1-AS1, BATF,
BATF2, BATF3, BAX, BAZ1A, BAZ1B, BAZ2A, BAZ2B, BBC3, BBIP1, BBLN, BBOX1, BBS1, BBS10, BBS12, BBS2, BBS4, BBS5, BBS7, BBX, BCAM, BCAN, BCAP29, BCAP31, BCAR1, BCAR3,
BCAS1, BCAS2, BCAS3, BCAS4, BCAT1, BCAT2, BCCIP, BCDIN3D, BCKDHA, BCKDHB, BCL10, BCL11A, BCL11B, BCL2, BCL2A1, BCL2L1, BCL2L11, BCL2L12, BCL2L13, BCL2L15, BCL2L2, BCL2L2-PABPN1, BCL3, BCL6, BCL6B,
BCL7A, BCL7B, BCL7C, BCL9, BCL9L, BCLAF1, BCOR, BCR, BCRP2, BCRP3, BCS1L, BDH1, BDH2, BDKRB1, BDKRB2, BDNF, BDNF-AS, BDP1, BECN1, BEGAIN, BEND3, BEND6, BEST1, BEST2, BEST4,
BET1, BET1L, BEX1, BEX2, BEX3, BEX4, BFAR, BFSP1, BHLHA15, BHLHE40, BHLHE41, BICD1, BICD2, BICDL1, BICDL3P, BICRA, BID, BIK, BIN1, BIN3, BIRC2, BIRC3, BIRC5, BIRC6, BIVM,
BKGD, BLCAP, BLM, BLMH, BLOC1S1, BLOC1S1-RDH5, BLOC1S2, BLOC1S3, BLOC1S4, BLOC1S5, BLOC1S5-TXNDC5, BLOC1S6, BLTP2, BLVRA, BLVRB, BLZF1, BMAL2, BMF, BMI1, BMP1, BMP2K, BMP4, BMP6, BMP7, BMP8B,
BMPER, BMPR1A, BMPR1B, BMPR2, BMS1, BMS1P1, BMS1P4, BNC1, BNC2, BNIP1, BNIP2, BNIP3, BNIP3L, BNIP5, BOD1, BOD1L1, BOK, BOK-AS1, BOLA1, BOLA2, BOLA2B, BOLA3, BOLA3-DT, BOLL, BOP1,
BORA, BORCS5, BORCS6, BORCS7, BORCS7-ASMT, BORCS8, BORCS8-MEF2B, BPGM, BPHL, BPIFA4P, BPIFB2, BPNT1, BPTF, BRAF, BRAP, BRAT1, BRCA1, BRCA2, BRCC3, BRD3, BRD3OS, BRD4, BRD7P3, BRD8, BRD9,
BRF2, BRI3BP, BRICD5, BRINP1, BRIP1, BRIX1, BRK1, BRME1, BRMS1, BRMS1L, BROX, BRPF1, BRPF3, BRWD1, BRWD1-AS1, BRWD3, BSCL2, BSDC1, BSG, BSN, BSN-DT, BSND, BST2, BSX, BTAF1,
BTBD1, BTBD10, BTBD18, BTBD19, BTBD3, BTBD6, BTBD7, BTC, BTD, BTF3, BTF3L4, BTG1, BTG2, BTG3, BTK, BTN1A1, BTN2A1, BTN2A2, BTN2A3P, BTN3A1, BTN3A2, BTN3A3, BTRC, BUB1, BUB1B,
BUD13, BUD31, BYSL, BZW1, BZW2, C10orf53, C10orf67, C10orf71, C10orf88, C10orf90, C10orf95, C11orf16, C11orf21, C11orf24, C11ORF48, C11orf52, C11orf58, C11orf65, C11orf68, C11orf71, C11orf91, C12orf42, C12orf43, C12orf57, C12orf60,
C12orf71, C12orf76, C14orf119, C14orf180, C14orf39, C14orf93, C15orf40, C15orf61, C15orf62, C16orf46, C16orf95, C17orf58, C17orf75, C18ORF21, C18orf32, C18orf54, C18orf63, C19orf12, C19orf25, C19orf33, C19orf44, C19orf47, C19orf48P, C19orf53, C19orf73,
C19orf81, C1D, C1GALT1, C1GALT1C1, C1orf116, C1orf122, C1orf159, C1orf174, C1orf185, C1orf198, C1orf21, C1orf216, C1orf220, C1orf35, C1orf50, C1orf52, C1orf53, C1orf74, C1orf87, C1orf94, C1QBP, C1QL1, C1QL2, C1QL4, C1QTNF2,
C1QTNF6, C1R, C1RL, C1RL-AS1, C1S, C20orf141, C20orf144, C20orf203, C20orf96, C21orf58, C21orf91, C22orf31, C22orf39, C22orf46P, C2CD2, C2CD2L, C2CD3, C2CD4A, C2CD4B, C2CD4D, C2CD5, C2orf15, C2orf42, C2orf66, C2orf68,
C2orf69, C2orf76, C2orf81, C3, C3AR1, C3orf18, C3orf38, C3orf62, C3orf80, C4BPA, C4BPB, C4orf33, C4orf36, C4orf46, C5, C5AR2, C5orf15, C5orf22, C5orf24, C5orf34, C6orf118, C6orf120, C6orf132, C6orf141, C6orf163,
C6orf52, C6orf62, C6orf89, C7, C7orf25, C8A, C8B, C8G, C8orf33, C8orf34, C8orf44, C8orf44-SGK3, C8orf58, C8orf76, C8orf82, C9orf163, C9orf40, C9orf43, C9orf78, C9orf85, CA1, CA10, CA11, CA13, CA14,
CA2, CA3, CA4, CA5A, CA5B, CA5BP1, CA8, CAAP1, CAB39, CAB39L, CABIN1, CABLES1, CABLES2, CABP1, CACFD1, CACHD1, CACNA1A, CACNA1B, CACNA1C, CACNA1E, CACNA1G, CACNA2D1, CACNA2D3, CACNA2D4, CACNB3,
CACNG2, CACNG3, CACNG4, CACTIN, CACTIN-AS1, CACUL1, CACYBP, CAD, CADM1, CADM2, CADM3, CADPS, CADPS2, CAGE1, CAHM, CALB1, CALB2, CALCB, CALCOCO1, CALCOCO2, CALCR, CALCRL, CALD1, CALHM5, CALHM6,
CALM1, CALM2, CALM3, CALML4, CALR, CALR3, CALU, CALY, CAMK1, CAMK1D, CAMK2D, CAMK2G, CAMK2N1, CAMK2N2, CAMK4, CAMKK2, CAMKMT, CAMKV, CAMLG, CAMSAP1, CAMSAP2, CAMTA1, CAMTA2, CAND1, CAND2,
CANT1, CANX, CAP1, CAP2, CAPG, CAPN1, CAPN10, CAPN15, CAPN2, CAPN5, CAPN7, CAPNS1, CAPRIN1, CAPRIN2, CAPS, CAPS2, CAPZA1, CAPZA2, CAPZB, CARD10, CARD11, CARD16, CARD19, CARD6, CARD8,
CARD8-AS1, CARD9, CARF, CARHSP1, CARINH, CARM1, CARMIL2, CARMIL3, CARMN, CARNMT1, CARS1, CARS2, CARTPT, CASC15, CASC3, CASD1, CASKIN1, CASKIN2, CASP10, CASP2, CASP3, CASP4, CASP6, CASP7, CASP8,
CASP8AP2, CASP9, CASQ1, CASS4, CAST, CASTOR1, CASTOR2, CASTOR3P, CASZ1, CAT, CATIP, CATSPER2P1, CATSPER4, CATSPERD, CATSPERE, CATSPERG, CAV1, CAV2, CAVIN1, CAVIN2, CAVIN3, CBARP, CBFA2T2, CBFA2T3, CBFB,
CBL, CBLB, CBLC, CBLL1, CBLN1, CBR3, CBR4, CBS, CBX1, CBX2, CBX3, CBX3P2, CBX4, CBX5, CBX6, CBX7, CBX8, CC2D1A, CC2D1B, CC2D2B, CCAR1, CCAR2, CCBE1, CCDC102A, CCDC102B,
CCDC106, CCDC107, CCDC112, CCDC116, CCDC117, CCDC12, CCDC121, CCDC122, CCDC124, CCDC126, CCDC127, CCDC13, CCDC134, CCDC136, CCDC137, CCDC138, CCDC14, CCDC140, CCDC141, CCDC142, CCDC144BP, CCDC144CP, CCDC146, CCDC148, CCDC15,
CCDC150, CCDC152, CCDC157, CCDC159, CCDC163, CCDC167, CCDC169, CCDC169-SOHLH2, CCDC170, CCDC171, CCDC174, CCDC175, CCDC177, CCDC18, CCDC180, CCDC184, CCDC186, CCDC191, CCDC196, CCDC198, CCDC24, CCDC25, CCDC28A, CCDC28B, CCDC32,
CCDC33, CCDC34, CCDC38, CCDC40, CCDC43, CCDC47, CCDC50, CCDC57, CCDC59, CCDC6, CCDC60, CCDC63, CCDC66, CCDC69, CCDC7, CCDC70, CCDC71, CCDC71L, CCDC77, CCDC78, CCDC8, CCDC80, CCDC82, CCDC83, CCDC85A,
CCDC85B, CCDC85C, CCDC86, CCDC87, CCDC88A, CCDC88C, CCDC9, CCDC90B, CCDC92, CCDC97, CCDC9B, CCER1, CCK, CCKBR, CCL1, CCL15, CCL16, CCL2, CCL20, CCL24, CCL25, CCL27, CCL28, CCM2, CCN1,
CCN2, CCN3, CCNA1, CCNA2, CCNB1, CCNB1IP1, CCNB2, CCNC, CCND1, CCND2, CCND3, CCNDBP1, CCNE1, CCNE2, CCNF, CCNG1, CCNG2, CCNH, CCNI, CCNI2, CCNJ, CCNJL, CCNK, CCNL1, CCNL2,
CCNO, CCNP, CCNQ, CCNT1, CCNT2, CCNYL1, CCP110, CCPG1, CCR10, CCR2, CCR4, CCRL2, CCS, CCSAP, CCSER1, CCSER2, CCT2, CCT3, CCT4, CCT5, CCT6A, CCT6A2P, CCT6A3P, CCT6B, CCT7,
CCT8, CD109, CD14, CD151, CD160, CD164, CD207, CD24, CD247, CD274, CD276, CD2AP, CD2BP2, CD300A, CD300LB, CD302, CD320, CD33, CD37, CD3D, CD3G, CD44, CD46, CD52, CD53,
CD55, CD58, CD59, CD63, CD68, CD69, CD7, CD72, CD74, CD79A, CD80, CD82, CD83, CD8A, CD9, CD93, CD96, CD99L2, CD99P1, CDADC1, CDC123, CDC14A, CDC14B, CDC16, CDC20,
CDC20B, CDC23, CDC25A, CDC25B, CDC25C, CDC26, CDC27, CDC34, CDC37, CDC37L1, CDC40, CDC42, CDC42BPA, CDC42BPG, CDC42EP1, CDC42EP2, CDC42EP3, CDC42EP4, CDC42SE1, CDC42SE2, CDC45, CDC5L, CDC6, CDC7, CDC73,
CDCA2, CDCA3, CDCA4, CDCA5, CDCA7, CDCA7L, CDCA8, CDCP1, CDCP2, CDH1, CDH10, CDH11, CDH17, CDH2, CDH23, CDH24, CDH3, CDH6, CDH7, CDH8, CDHR2, CDIN1, CDIP1, CDIPT, CDK1,
CDK10, CDK11A, CDK11B, CDK12, CDK13, CDK15, CDK17, CDK18, CDK19, CDK2, CDK2AP1, CDK2AP2, CDK3, CDK4, CDK5, CDK5R1, CDK5RAP1, CDK5RAP2, CDK5RAP3, CDK6, CDK7, CDK8, CDK9, CDKAL1, CDKL1,
CDKL2, CDKL3, CDKL4, CDKN1A, CDKN1B, CDKN1C, CDKN2A, CDKN2A-AS1, CDKN2AIP, CDKN2B, CDKN2B-AS1, CDKN2C, CDKN2D, CDNF, CDON, CDPF1, CDR2, CDRT15P3, CDRT7, CDS1, CDS2, CDT1, CDV3, CDX2, CEACAM1,
CEACAM18, CEBPA, CEBPB, CEBPD, CEBPE, CEBPG, CEBPZ, CECR2, CECR3, CEL, CELA2A, CELA2B, CELA3A, CELF1, CELF3, CELF4, CELF6, CELSR1, CELSR2, CELSR3, CEMIP, CEMP1, CENATAC, CENPA, CENPB,
CENPBD1P, CENPC, CENPE, CENPF, CENPH, CENPI, CENPK, CENPL, CENPM, CENPN, CENPO, CENPP, CENPQ, CENPS, CENPS-CORT, CENPT, CENPU, CENPW, CEP104, CEP120, CEP131, CEP135, CEP15, CEP162, CEP164,
CEP170, CEP170B, CEP19, CEP192, CEP20, CEP250, CEP290, CEP295, CEP350, CEP43, CEP44, CEP55, CEP57, CEP57L1, CEP63, CEP68, CEP70, CEP76, CEP78, CEP83, CEP85, CEP85L, CEP89, CEP95, CEPT1,
CER1, CERCAM, CERS2, CERS4, CERS5, CERS6, CERT1, CES1, CES2, CES3, CETN2, CETN3, CETN4P, CFAP100, CFAP107, CFAP119, CFAP184, CFAP20, CFAP210, CFAP221, CFAP276, CFAP298, CFAP299, CFAP36, CFAP410,
CFAP418, CFAP43, CFAP45, CFAP57, CFAP58, CFAP61, CFAP68, CFAP69, CFAP73, CFAP74, CFAP90, CFAP91, CFAP92, CFAP95, CFAP97, CFAP97D1, CFD, CFDP1, CFH, CFHR4, CFI, CFL1, CFL1P1, CFL2, CFLAR,
CFLAR-AS1, CFP, CGB1, CGB2, CGB7, CGGBP1, CGN, CGNL1, CGREF1, CGRRF1, CHAC1, CHAC2, CHAF1A, CHAF1B, CHAMP1, CHAT, CHCHD1, CHCHD10, CHCHD2, CHCHD3, CHCHD4, CHCHD5, CHCHD6, CHCHD7, CHCT1,
CHD1L, CHD2, CHD3, CHD4, CHD6, CHD7, CHD8, CHD9, CHDH, CHEK1, CHEK2, CHERP, CHFR, CHGA, CHGB, CHI3L2, CHIC2, CHKA, CHKB, CHKB-CPT1B, CHL1, CHM, CHML, CHMP1A, CHMP1B,
CHMP2A, CHMP3, CHMP4A, CHMP4B, CHMP4C, CHMP6, CHMP7, CHN1, CHORDC1, CHP1, CHPF, CHPF2, CHPT1, CHRAC1, CHRDL2, CHRFAM7A, CHRM1, CHRM2, CHRNA2, CHRNA3, CHRNA5, CHRNA9, CHRNB2, CHRNB4, CHRND,
CHST11, CHST12, CHST13, CHST14, CHST15, CHST2, CHST3, CHST4, CHST8, CHSY3, CHTF18, CHTF8, CHTOP, CHUK, CHURC1, CHURC1-FNTB, CIAO1, CIAO2A, CIAO2B, CIAO3, CIAPIN1, CIART, CIB1, CIB2, CIB4,
CIBAR1, CIBAR1-DT, CIC, CIDECP1, CILK1, CILP, CIMAP1B, CIMIP2A, CIMIP2C, CIMIP5, CIMIP6, CINP, CIP2A, CIPC, CIRBP, CIRBP-AS1, CIROZ, CIRSR, CISD1, CISD2, CISD3, CISH, CITED2, CITED4, CIZ1,
CKAP2, CKAP2L, CKAP5, CKB, CKLF, CKLF-CMTM1, CKMT1A, CKMT1B, CKS1B, CKS2, CLASP1, CLASP2, CLASRP, CLCA1, CLCC1, CLCF1, CLCN2, CLCN3, CLCN4, CLCN5, CLCN6, CLCN7, CLDN11, CLDN12, CLDN14,
CLDN15, CLDN16, CLDN19, CLDN2, CLDN22, CLDN23, CLDN24, CLDN3, CLDN4, CLDN6, CLDN7, CLDND1, CLDND2, CLEC10A, CLEC11A, CLEC16A, CLEC1A, CLEC3A, CLEC4C, CLEC4GP1, CLEC4M, CLEC9A, CLGN, CLHC1, CLIC2,
CLIC3, CLIC4, CLIP1, CLIP2, CLK1, CLK2, CLK4, CLLU1-AS1, CLMP, CLN3, CLN5, CLN6, CLN8, CLNS1A, CLOCK, CLP1, CLPB, CLPP, CLPTM1, CLPTM1L, CLPX, CLSPN, CLSTN3, CLTA, CLTB,
CLTC, CLTCL1, CLU, CLUH, CLUHP3, CLUL1, CLVS1, CLYBL, CMAS, CMBL, CMC1, CMC2, CMC4, CMIP, CMKLR1, CMPK1, CMPK2, CMSS1, CMTM2, CMTM4, CMTM6, CMTM7, CMTM8, CMTR1, CMTR2,
CNBP, CNDP2, CNEP1R1, CNGA3, CNIH1, CNIH3, CNIH4, CNKSR1, CNKSR3, CNN2, CNN3, CNNM1, CNNM2, CNNM3, CNOT1, CNOT10, CNOT11, CNOT2, CNOT4, CNOT6, CNOT6L, CNOT7, CNOT8, CNOT9, CNP,
CNPPD1, CNPY2, CNPY3, CNPY4, CNRIP1, CNST, CNTD1, CNTFR, CNTLN, CNTN2, CNTN4, CNTN5, CNTN6, CNTNAP1, CNTNAP2, CNTNAP5, CNTROB, COA1, COA3, COA4, COA5, COA6, COA7, COA8, COASY,
COBL, COBLL1, COCH, COG1, COG2, COG3, COG4, COG5, COG7, COG8, COIL, COL12A1, COL13A1, COL14A1, COL15A1, COL16A1, COL18A1, COL1A1, COL1A2, COL20A1, COL21A1, COL22A1, COL24A1, COL25A1, COL27A1,
COL2A1, COL3A1, COL4A1, COL4A2, COL4A3, COL4A4, COL4A5, COL4A6, COL5A1, COL5A3, COL6A1, COL6A4P1, COL6A5, COL7A1, COL8A2, COL9A2, COL9A3, COLEC11, COLEC12, COLGALT1, COLGALT2, COMMD10, COMMD2, COMMD3, COMMD3-BMI1,
COMMD4, COMMD5, COMMD6, COMMD7, COMMD8, COMMD9, COMT, COMTD1, COP1, COPA, COPB1, COPB2, COPE, COPG1, COPG2, COPS2, COPS3, COPS4, COPS5, COPS6, COPS7A, COPS7B, COPS8, COPS9, COPZ1,
COQ10A, COQ10B, COQ2, COQ3, COQ4, COQ5, COQ6, COQ7, COQ8A, COQ8B, COQ9, CORIN, CORO1B, CORO1C, CORO2A, CORO6, CORO7, CORO7-PAM16, COTL1, COX10, COX11, COX14, COX15, COX16, COX17,
COX18, COX19, COX20, COX4I1, COX5A, COX5B, COX6A1, COX6B1, COX6C, COX7A2, COX7A2L, COX7B, COX7C, COX8A, COXFA4, COXFA4L2, COXFA4L3, CP, CPA4, CPAP, CPB2, CPE, CPEB1, CPEB2, CPEB3,
CPEB4, CPED1, CPLANE1, CPLANE2, CPLX1, CPLX2, CPLX3, CPN2, CPNE1, CPNE2, CPNE4, CPNE5, CPNE7, CPNE8, CPNE9, CPOX, CPPED1, CPQ, CPS1, CPS1-IT1, CPSF1, CPSF2, CPSF3, CPSF4, CPSF4L,
CPSF6, CPSF7, CPT1A, CPT2, CPVL, CPXM1, CPZ, CR1, CR1L, CRABP1, CRABP2, CRACR2B, CRADD, CRAMP1, CRAT, CRB2, CRB3, CRBN, CRCP, CREB1, CREB3, CREB3L1, CREB3L2, CREB3L4, CREBL2,
CREBRF, CREBZF, CREG1, CREG2, CRELD1, CRELD2, CREM, CRH, CRHR2, CRIM1, CRIP2, CRIP3, CRIPT, CRISP3, CRISPLD1, CRISPLD2, CRK, CRKL, CRLF1, CRLF3, CRLS1, CRMP1, CRNDE, CROCC, CROT,
CRPPA, CRSP8P, CRTAP, CRTC1, CRTC2, CRY1, CRY2, CRYAB, CRYBA2, CRYBB2P1, CRYBG1, CRYBG2, CRYGC, CRYGN, CRYL1, CRYM, CRYZ, CRYZL1, CS, CSAD, CSDC2, CSDE1, CSE1L, CSF1, CSF2,
CSF2RB, CSF3, CSF3R, CSGALNACT2, CSK, CSKMT, CSMD2, CSMD3, CSNK1A1, CSNK1A1L, CSNK1A1P1, CSNK1E, CSNK1G1, CSNK1G2, CSNK1G3, CSNK2A1, CSPP1, CSRNP1, CSRNP2, CSRP1, CSRP2, CST5, CST6, CST7, CSTB,
CSTF1, CSTF2, CSTF2T, CSTF3, CSTPP1, CT45A3, CT45A5, CT45A6, CT62, CTAGE1, CTBP1, CTBP1-DT, CTBP2, CTBS, CTC1, CTCF, CTCFL, CTDNEP1, CTDP1, CTDSP1, CTDSP2, CTDSPL, CTDSPL2, CTF1, CTH,
CTHRC1, CTIF, CTNNA1, CTNNA2, CTNNAL1, CTNNB1, CTNNBIP1, CTNNBL1, CTNND1, CTNND2, CTNS, CTPS1, CTPS2, CTR9, CTRL, CTSA, CTSB, CTSC, CTSD, CTSF, CTSH, CTSL, CTSLP2, CTSS, CTSV,
CTSZ, CTTN, CTTNBP2, CTTNBP2NL, CTU1, CTU2, CTXN1, CTXN2, CUEDC1, CUEDC2, CUL1, CUL2, CUL3, CUL4A, CUL5, CUL7, CUL9, CUTA, CUTC, CUX1, CUZD1, CWC15, CWC22, CWC25, CWF19L1,
CWF19L2, CX3CL1, CXADR, CXCL1, CXCL11, CXCL17, CXCL2, CXCL3, CXCL5, CXCL6, CXCL8, CXCR2, CXCR4, CXorf58, CXXC1, CXXC1P1, CXXC4, CXXC5, CYB561, CYB561A3, CYB561D1, CYB561D2, CYB5A, CYB5B, CYB5D1,
CYB5D2, CYB5R1, CYB5R2, CYB5R4, CYB5R5, CYBA, CYBC1, CYBRD1, CYC1, CYCS, CYFIP1, CYLD, CYP11A1, CYP1A1, CYP1B1, CYP20A1, CYP24A1, CYP26A1, CYP26B1, CYP26C1, CYP27A1, CYP27B1, CYP2A13, CYP2A6, CYP2D6,
CYP2R1, CYP2U1, CYP2W1, CYP3A43, CYP3A5, CYP46A1, CYP4F3, CYP4V2, CYP51A1, CYP7A1, CYP7B1, CYREN, CYRIB, CYSRT1, CYSTM1, CYTH1, CYTH2, CYTH3, CYTOR, CZIB, D21S2088E, D2HGDH, DAAM1, DAB1, DAB2,
DACT1, DACT3, DAD1, DAG1, DAGLA, DAGLB, DALRD3, DANCR, DAP, DAP3, DAPK1, DAPK3, DAPP1, DARS1, DARS2, DAW1, DAZAP1, DAZAP2, DBF4, DBF4B, DBH, DBI, DBIL5P, DBNDD1, DBNDD2,
DBNL, DBP, DBR1, DBT, DBX1, DBX2, DCAF10, DCAF11, DCAF13, DCAF15, DCAF16, DCAF17, DCAF4, DCAF5, DCAF6, DCAF7, DCAF8, DCAKD, DCBLD1, DCBLD2, DCC, DCDC1, DCDC2, DCHS2, DCK,
DCLK2, DCLRE1A, DCLRE1B, DCLRE1C, DCP1A, DCP1B, DCP2, DCPH1, DCPS, DCTD, DCTN1, DCTN2, DCTN4, DCTN5, DCTN6, DCTPP1, DCUN1D1, DCUN1D2, DCUN1D3, DCUN1D4, DCUN1D5, DCXR, DDA1, DDAH1, DDAH2
